Kinase: KDR (kinase insert domain receptor)
Organism: Homo sapiens
Source: KEA3, prePPI library
Content: binding partners predicted by PrePPI

Interacting proteins (694):
AAMP AAR2 ABI3 ABL1 ABL2 ACER2 ACP1 ACTN1 ACTN2 ACTN3 ACTN4 ACVR1 ACVR1B ACVR2A ACVR2B ACVRL1 ADAMTS1 ADAMTS2 ADRB2 AGER AGGF1 AGRN AGT AGTR1 AIMP2
AJUBA AKT1 AKT2 ALDH1A2 ALK ALX1 AMH AMHR2 AMOT ANGPT2 ANKK1 ANXA3 ANXA5 ANXA7 APC APOE APOLD1 APP AR ARAF ARAP3 ARHGAP5 ARHGAP6 ARNT ARRB2
ATM ATP7A ATR AXL AZU1 BARD1 BCAR1 BCL2 BCL2L1 BCL6 BLK BLNK BMP10 BMP2 BMP2K BMP4 BMPER BMPR1A BMPR1B BMPR2 BMX BRAF BRCA1 BTG1 BTK
BTRC C1R C1RL C1S C3AR1 C5AR1 CALCRL CAPN5 CASP1 CASP3 CAV1 CAV2 CBL CCDC80 CCL11 CCL2 CCL24 CCL26 CCL5 CCM2 CCN1 CCNB1 CCND1 CCND2 CCNE1
CCR4 CD151 CD276 CD2AP CD36 CD7 CD74 CD8A CD93 CDC42EP2 CDC7 CDH13 CDH5 CDK1 CDK12 CDK13 CDK2 CDK4 CDK5 CDK6 CDKL2 CDKN2A CDKN2B CEBPB CENPI
CFB CFD CFTR CHUK CITED2 CMA1 CNMD COL17A1 COL18A1 COL1A1 COL26A1 CORO1A CRIPTO CRK CRKL CSF1 CSF1R CSF2RB CSK CSNK1D CSNK1E CSNK2A1 CSNK2A3 CTNNB1 CTNNBIP1
CTSG CUL1 CUL7 CX3CL1 CXADR CXCL10 CXCL12 CXCL8 CXCR4 CYP7B1 DAB2 DCLK1 DDR1 DDR2 DEAF1 DIPK2B DLC1 DLL4 DLX5 DLX6 DMD DMP1 DMPK DNM2 DOCK2
DRD2 ECM1 ECM2 EDF1 EDIL3 EDN1 EEA1 EFNA1 EGFL7 EGFLAM EGFR EIF2AK2 ELANE EMILIN1 ENG EP300 EPAS1 EPB41L5 EPHA1 EPHA10 EPHA2 EPHA3 EPHA4 EPHA5 EPHA6
EPHA7 EPHA8 EPHB1 EPHB2 EPHB3 EPHB4 EPHB6 EPN1 ERBB2 ERBB3 ERBB4 EREG ERRFI1 ESR1 ESR2 EZR F10 F11 F2 F2R F2RL1 F3 F7 FABP4 FARP2
FBLIM1 FBXO25 FBXW11 FER FERMT2 FES FGD2 FGD5 FGF1 FGF7 FGFR1 FGFR2 FGFR3 FGFR4 FGR FLT1 FLT3 FLT4 FN1 FOXF1 FOXO3 FRK FRMPD2 FRMPD4 FRS2
FSHB FUT8 FYN FZD7 GAB2 GAS1 GAS7 GATA6 GATC GBX2 GDF2 GIMAP5 GJA1 GJC1 GNA11 GNAQ GPX1 GRB10 GRB14 GRB2 GRB7 GREM1 GRK1 GRK3 GRK5
GRN GSK3B GUCY2D HCK HCLS1 HDAC7 HDAC9 HEY2 HGF HHEX HIF1A HIPK1 HIPK2 HOXA13 HOXA5 HOXA7 HOXB5 HOXD3 HP HSP90AA1 HSPG2 HTR2B HTRA1 IGF1 IGF1R
IHH IL16 IL6 IL6R IL6ST ILK INHBA INHBB INPP5D INPPL1 INSR INSRR IQGAP1 IRAK1 IRAK2 IRAK3 IRS1 IRS2 IRX5 ITGA2 ITGA4 ITGA5 ITGA6 ITGB1 ITGB2
ITGB3 ITGB4 ITGB7 ITK JAG1 JAK1 JAK2 JAK3 JUP KALRN KDM6B KDR KIT KITLG KLK3 KLK6 KLK8 KLKB1 LAMA3 LAMA5 LAMB1 LAMB3 LAMC1 LAMC2 LATS1
LATS2 LCK LCP2 LGALS1 LHX8 LIF LIMK1 LMTK1 LRRK2 LTK LYN LYVE1 MAN1A2 MAN2A1 MAP1B MAP2K1 MAP2K5 MAP3K1 MAP3K10 MAP3K20 MAP3K3 MAP3K5 MAP3K7 MAP4K4 MAPK1
MAPK14 MAPK3 MAPK8IP2 MAPK8IP3 MAPRE1 MASP1 MASP2 MAST2 MATK MCC MED1 MEOX2 MERTK MET MINK1 MMP12 MMP14 MMP19 MMP2 MOS MPP1 MPZ MSN MST1R MSX1
MTOR MUSK MYC MYH10 MYH14 MYH9 MYLK MYLK2 MYO1C MYO1E NAXD NCK1 NCK2 NCOA4 NDNF NEBL NEDD4 NF2 NID1 NKX2-1 NKX2-5 NOBOX NOD2 NOTCH1 NOTCH3
NOTCH4 NPHP1 NPM1 NPR1 NR2F2 NRIP1 NRP1 NTRK1 NTRK2 NTRK3 NUAK1 NUMB NUMBL ONECUT1 ONECUT2 P2RY2 PAK1 PAK2 PALLD PALMD PARD3 PARP1 PDE5A PDGFA PDGFB
PDGFRA PDGFRB PDPK1 PDPN PECAM1 PGF PGR PIK3CB PIK3R1 PIK3R3 PINK1 PKDCC PKM PLA2G4A PLAT PLCG1 PLCG2 PLD2 PLEC PLEKHA2 PLEKHA7 PLG PLK2 PLK4 PLP1
PLXNA1 PLXND1 PODXL PPARG PPARGC1A PRKAA1 PRKACA PRKACG PRKCA PRKCB PRKCD PRKCG PRKCI PRKCQ PRKCZ PRKD1 PRKG1 PROC PROX1 PRRX1 PRRX2 PRSS2 PRSS3 PRSS3P2 PRTN3
PSEN2 PTEN PTGES3 PTGS2 PTK2 PTK2B PTK6 PTPN1 PTPN11 PTPN22 PTPN6 PTPRB PTPRC PTPRF PTPRG PTPRJ PTPRK PTPRM PTPRU QKI RAB5A RAC1 RAC2 RALGDS RAMP2
RASA1 RBP4 RECK RELL2 RET RHOA RHOJ RHOQ RHOU RIPK1 RIPK2 ROBO1 ROBO4 ROCK1 ROCK2 ROR1 ROR2 ROS1 RPS6KA1 RPS6KB1 RUNX3 RYK SCG2 SCRIB SCUBE1
SDC4 SFN SFTPD SH2B2 SH2B3 SH2D2A SHANK3 SHB SHC1 SHC2 SHE SIK2 SIRT1 SKAP1 SLA2 SLIT2 SMAD3 SMAD4 SMAD7 SNRK SOCS1 SOCS2 SOCS3 SOCS5 SORBS1
SORBS3 SOX17 SOX18 SOX2 SOX8 SP1 SPP1 SPTA1 SPTAN1 SPTBN1 SRC SRMS SRPK1 SRPX2 STAP1 STAT1 STAT3 STAT5A STAT5B STK11 STK4 STRADB STYK1 SUMO1 SYK
SYNGAP1 TACR1 TAOK2 TAOK3 TBX18 TBX5 TBXT TCF21 TEC TEK TERF1 TERF2 TESK2 TGFA TGFB1 TGFB3 TGFBR1 TGFBR2 TGFBR3 TGM2 THBS1 THBS4 THRA THY1 TIE1
TIMP3 TJP1 TLN1 TLN2 TLR2 TLR3 TLR4 TMPRSS3 TMPRSS6 TNFRSF1A TNFSF11 TNFSF12 TNIK TNNI3 TNS3 TP53 TPM1 TRAF2 TRAF4 TRAF6 TRIB1 TRIB3 TRIM28 TRIP6 TRPC6
TRPV4 TSC1 TSC2 TSHZ3 TTK TUT7 TXK TXNIP TYK2 TYRO3 UBE3A ULK1 ULK2 USP14 UTRN UTS2R VASH1 VASH2 VAV1 VAV3 VCAM1 VCL VDR VEGFA VEGFB
VEGFC VEGFD VEZF1 VSIG4 VSX1 VTN VWC2 VWF WT1 YES1 YWHAB YWHAE YWHAG YWHAH YWHAZ ZAP70 ZEB1 ZFPM2 ZSCAN21
